Organism: Homo sapiens
Source: Harmonizome dataset MW Enzyme Metabolite Associations
Set type: metabolite
Association: protein-metabolite associations from low-throughput or high-throughput metabolomics studies
Measurement: association by data aggregation

Genes (26):
- ALOX15 (arachidonate 15-lipoxygenase)
- CYP1A2 (cytochrome P450 family 1 subfamily A member 2)
- CYP2C19 (cytochrome P450 family 2 subfamily C member 19)
- CYP2C8 (cytochrome P450 family 2 subfamily C member 8)
- CYP2C9 (cytochrome P450 family 2 subfamily C member 9)
- CYP2E1 (cytochrome P450 family 2 subfamily E member 1)
- CYP2J2 (cytochrome P450 family 2 subfamily J member 2)
- CYP3A4 (cytochrome P450 family 3 subfamily A member 4)
- JMJD7-PLA2G4B (JMJD7-PLA2G4B readthrough)
- PLA2G10 (phospholipase A2 group X)
- PLA2G1B (phospholipase A2 group IB)
- PLA2G2A (phospholipase A2 group IIA)
- PLA2G2D (phospholipase A2 group IID)
- PLA2G2E (phospholipase A2 group IIE)
- PLA2G2F (phospholipase A2 group IIF)
- PLA2G3 (phospholipase A2 group III)
- PLA2G4A (phospholipase A2 group IVA)
- PLA2G4B (phospholipase A2 group IVB)
- PLA2G4C (phospholipase A2 group IVC)
- PLA2G4D (phospholipase A2 group IVD)
- PLA2G4E (phospholipase A2 group IVE)
- PLA2G4F (phospholipase A2 group IVF)
- PLA2G5 (phospholipase A2 group V)
- PLA2G6 (phospholipase A2 group VI)
- PLAAT3 (phospholipase A and acyltransferase 3)
- PLB1 (phospholipase B1)

Set: Linoleic acid
An octadecadienoic acid in which the two double bonds are at positions 9 and 12 and have Z (cis) steeochemistry. (Chemical Entities of Biological Interest Ontology, CHEBI_17351)
Link: https://www.kegg.jp/entry/C01595
